Gene set: posterior midgut development (GO:0007497)
Species: Drosophila melanogaster
Database: FlyEnrichr library GO Biological Process GeneRIF Predicted zscore
Set type: genes predicted for the term from their co-expression with genes already linked to it

Genes (112):
- Pcf11 (Pcf11 cleavage and polyadenylation factor subunit)
- Dll (Distal-less)
- emc (extra macrochaetae)
- sano (serrano)
- dpp (decapentaplegic)
- Sema2b (Semaphorin 2b)
- B-H1 (BarH1)
- fj (four-jointed)
- Gli (Gliotactin)
- Cad99C (Cadherin 99C)
- nkd (naked cuticle)
- jing (jing)
- eyg (eyegone)
- Toll-7 (Toll-7)
- PlexB (Plexin B)
- ft (fat)
- sdk (sidekick)
- dally (division abnormally delayed)
- fkh (fork head)
- Antp (Antennapedia)
- ds (dachsous)
- ab (abrupt)
- bou (boudin)
- numb (numb)
- exd (extradenticle)
- hbs (hibris)
- Gfat1 (Glutamine:fructose-6-phosphate aminotransferase 1)
- salm (spalt major)
- comm (commissureless)
- Tollo (tollo)
- esn (espinas)
- Dlish (Dachs ligand with SH3s)
- 18w (18 wheeler)
- wit (wishful thinking)
- ec (echinus)
- knk (knickkopf)
- crb (crumbs)
- Cad96Ca (Cadherin 96Ca)
- rols (rolling pebbles)
- Delta (delta)
- pyd (polychaetoid)
- vn (vein)
- Wnt5 (Wnt oncogene analog 5)
- Cip4 (Cdc42-interacting protein 4)
- N (Notch)
- Nrg (Neuroglian)
- ogre (optic ganglion reduced)
- mew (multiple edematous wings)
- hid (head involution defective)
- fw (furrowed)
- dve (defective proventriculus)
- qsm (quasimodo)
- EcR (Ecdysone receptor)
- lbl (ladybird late)
- Egfr (Epidermal growth factor receptor)
- Doc2 (Dorsocross2)
- Nrx-IV (Neurexin IV)
- drl (derailed)
- elB (elbow B)
- wnd (wallenda)
- bab2 (bric a brac 2)
- Inx3 (Innexin 3)
- Doc3 (Dorsocross3)
- sog (short gastrulation)
- wg (wingless)
- E(spl)m7-HLH (Enhancer of split m7, helix-loop-helix)
- CtBP (C-terminal Binding Protein)
- mirr (mirror)
- fz2 (frizzled 2)
- heph (hephaestus)
- Doc1 (Dorsocross1)
- kkv (krotzkopf verkehrt)
- sas (stranded at second)
- pk (prickle)
- Sxl (Sex lethal)
- sinu (sinuous)
- Fas3 (Fasciclin 3)
- ci (cubitus interruptus)
- robo2 (roundabout 2)
- rib (ribbon)
- shf (shifted)
- ed (echinoid)
- grh (grainy head)
- hth (homothorax)
- Ser (Serrate)
- AGO1 (Argonaute-1)
- hh (hedgehog)
- Lrt (Leucine-rich tendon-specific protein)
- Cirl (Calcium-independent receptor for alpha-latrotoxin)
- tara (taranis)
- ihog (interference hedgehog)
- tup (tailup)
- NetA (Netrin-A)
- en (engrailed)
- nub (nubbin)
- ara (araucan)
- mth (methuselah)
- dlp (dally-like)
- grn (grain)
- tkv (thickveins)
- zip (zipper)
- noc (no ocelli)
- uif (uninflatable)
- trn (tartan)
- vari (varicose)
- mav (maverick)
- Eph (Eph receptor tyrosine kinase)
- bowl (brother of odd with entrails limited)
- Inx2 (Innexin 2)
- fng (fringe)
- TBPH (TAR DNA-binding protein-43 homolog)
- Psi (P-element somatic inhibitor)
